Organism: Homo sapiens
Source: DisGeNET, all sources
Class: Laboratory or Test Result

Score 0.1 to 0.3 (7):
ABO, GGT1, GPLD1, ADAMTS13, C12orf43, PNPLA3, JMJD1C

Disease: Finding of liver enzyme levels
UMLS: C1287351
